Compounds and their targets, Probes & Drugs
Organism: Homo sapiens
Each line gives the genes, then the name.

TP53 (biochemical pActivity 8.0) -> PD231122
TP53 (biochemical pActivity 8.0) -> PD231217
TP53 (biochemical pActivity 8.0) -> PD232397
TP53 (biochemical pActivity 8.0) -> PD232945
TP53 (biochemical pActivity 8.0); MAPT (biochemical pActivity 4.4) -> PD232938
TP53 (biochemical pActivity 8.0); MAPT (biochemical pActivity 5.25) -> PD227885
TP53 (biochemical pActivity 8.0); TSHR (biochemical pActivity 4.4) -> Lilial
TP53 (biochemical pActivity 8.1) -> DIETHYLAMINE
TP53 (biochemical pActivity 8.1) -> PD226971
TP53 (biochemical pActivity 8.1) -> PD227247
TP53 (biochemical pActivity 8.1) -> PD232619
TP53 (biochemical pActivity 8.1); ALDH1A1 (biochemical pActivity 4.45); CYP3A4 (biochemical pActivity 4.6) -> BENZIDINE
TP53 (biochemical pActivity 8.1); LMNA (biochemical pActivity 5.8) -> PD228836
TP53 (biochemical pActivity 8.1); TGR (biochemical pActivity 4.45) -> PD231466
TP53 (biochemical pActivity 8.15) -> PD227009
TP53 (biochemical pActivity 8.2) -> PD229460
TP53 (biochemical pActivity 8.2) -> PD232654
TP53 (biochemical pActivity 8.2); MAPT (biochemical pActivity 4.35) -> PD228063
TP53 (biochemical pActivity 8.3) -> PD227524
TP53 (biochemical pActivity 8.3) -> PD231051
TP53 (biochemical pActivity 8.3) -> PD232399
TP53 (biochemical pActivity 8.3) -> PD233720
TP53 (biochemical pActivity 8.3); LMNA (biochemical pActivity 5.1); MAPT (biochemical pActivity 7.15) -> PD227538
TP53 (biochemical pActivity 8.3); MAPT (biochemical pActivity 4.8) -> PD226922
TP53 (biochemical pActivity 8.3); TGR (biochemical pActivity 5.55) -> PD227591
TP53 (biochemical pActivity 8.3); TSHR (biochemical pActivity 4.4) -> PD088096
TP53 (biochemical pActivity 8.35); GAA (biochemical pActivity 4.4) -> PD231154
TP53 (biochemical pActivity 8.35); TGR (biochemical pActivity 4.05) -> PD148303
TP53 (biochemical pActivity 8.49) -> PD227994
TP53 (biochemical pActivity 8.49); THRB (biochemical pActivity 4.0) -> PD233800
TP53 (inhibitor) -> PhiKan 083
TP53 (inhibitor; covalent) -> PK11000
TP53 (modulator) -> COTI-2
TP53 (stimulator) -> Kevetrin
TP53 (stimulator, stabiliser; drug target) -> Eprenetapopt
TP53BP1 (biochemical pActivity 4.59) -> UNC-2170
TP53BP1 (biochemical pActivity 4.66) -> PD144444
TP53BP1 (biochemical pActivity 4.85) -> UNC3474
TP53BP1 (biochemical pActivity 4.89) -> PD144446
TP53BP1 (cellular pActivity 6.36) -> UNC9512
